# tet1

Organism: Homo sapiens
Source: Harmonizome dataset GeneRIF Biological Term Annotations
Set type: biological term
Association: gene-biological term associations from literature-supported statements describing functions of genes
Measurement: association by literature curation

tet methylcytosine dioxygenase 1.  (NCBI Entrez Gene Database, 80312)

Genes (11):
IDH1 TP53 DNMT1 TET2 EZH2 POU5F1 KMT2A TET1 NANOG SOX2 TET3
